Organism: Arabidopsis thaliana
Source: Gene Ontology annotations
Aspect: molecular function
Evidence codes: IBA biological aspect of ancestor; IDA direct assay; IEA electronic annotation; NAS non-traceable author statement

Genes annotated directly (5):
- AAT (aspartate aminotransferase): enables, IEA; IBA
- AGD2: enables, IDA PMID:14729919; IEA
- ALD1 (AGD2-like defense response protein 1): enables, IDA PMID:14729919; IEA
- AT1G80360 (Pyridoxal phosphate (PLP)-dependent transferases superfamily protein): enables, IDA PMID:23377040; IDA PMID:26163189; IEA; IBA
- CORI3: enables, NAS PMID:9342878; IEA

Genes annotated directly: enables, IBA (17):
ACS1, ACS10, ACS11, ACS12, ACS2, ACS4, ACS5, ACS6, ACS7, ACS8, ACS9, AT1G34040, AT1G34060, AT1G77670, TAA1, TAR1, TAR2

Genes annotated directly: enables, IEA (17):
- AlaAT1 (alanine aminotransferas)
- ALAAT2 (alanine aminotransferase 2)
- AOAT2 (alanine-2-oxoglutarate aminotransferase 2)
- ASP1 (aspartate aminotransferase 1)
- ASP2 (aspartate aminotransferase 2)
- ASP3 (aspartate aminotransferase 3)
- ASP4 (aspartate aminotransferase 4)
- ASP5 (aspartate aminotransferase 5)
- AT4G23590
- AT4G28410
- AT4G28420
- AT5G36160
- GGT1
- SUR1
- TAT3 (tyrosine aminotransferase 3)
- TAT7
- WIN1 (HOPW1-1-interacting 1)

Further genes annotated to more specific terms (22):
ADCL AGT AGT2 AGT3 AT1G50110 AT2G17630 ATBCAT-5 BCAT-1 BCAT-2 BCAT3 BCAT4 BCAT7 BIO1 DELTA-OAT emb1997 GFAT HISN6B HPA1 NEET POP2 PSAT PYD4

GO term: transaminase activity
Catalysis of the transfer of an amino group to an acceptor, usually a 2-oxo acid.
Identifier: GO:0008483
Synonyms: aminotransferase activity
Parent terms: is a transferase activity, transferring nitrogenous groups
Child terms with annotated genes: N2-acetyl-L-ornithine:2-oxoglutarate 5-transaminase activity (1); S-adenosyl-L-methionine:8-amino-7-oxononanoate transaminase activity (2); L-ornithine transaminase activity (1); O-phospho-L-serine:2-oxoglutarate transaminase activity (2); L,L-diaminopimelate:2-oxoglutarate transaminase activity (1); 4-aminobutyrate:pyruvate transaminase activity (1); aminodeoxychorismate synthase activity (1); amino acid transaminase activity (37)
